FGFR3 (fibroblast growth factor receptor 3)
Homo sapiens, KEA3, BioGRID 2021 library

Content: binding partners from BioGRID

Interacting proteins (63):
ANOS1, ARAP1, ARRDC3, ATF3, ATG5, BORA, BRD2, BRD4, C6orf47, CCDC17, CDC25A, CDC37, CDC50B, CDK6, CEP126, CHGB, CSPG4, CTSK, CUL4B, DCXR, EPHA4, ERBB2, FGF1, FGF8, FGF9,
FGFR2, FGFR3, FNTA, GRB2, GTF3C1, HBZ, HEXIM1, HNRNPL, HSP90AA1, HSP90AB1, HSPA1B, HSPA4, HSPA8, ILKAP, KLB, KRT8, LARP7, MAP3K4, NDUFS6, NECTIN1, OXT, POLA2, POMC, PRKAR1A, RADIL,
RNF130, RPL8, RPS6KA3, SDC2, SH2B1, SLC25A6, SMG7, SNX11, SOCS1, SOCS3, SRPK2, TMEM231, VHL
